EPHA3 (EPH receptor A3)
Homo sapiens, KEA3, HIPPIE library

Content: binding partners from HIPPIE

Interacting proteins (39):
STYX, ABL1, H2BC9, EFNB1, EPHA3, FBXO7, DUSP21, CRK, SRC, SLC26A3, H1-2, NCK1, SLAMF1, MTMR11, RUFY2, ILKAP, LRRIQ1, ADAM10, FGR, SIRAL1, EFNB2, STAT3, FYN, CTDSP2, DUSP18,
CBL, RUFY1, PIM1, EFNA5, EFNA4, EFNA2, YES1, SRPK1, RBM18, EFNA1, TPTE, EPHA7, EFNA3, TP53
